Organism: Homo sapiens
Source: ChEA3 tissue library, retina
Content: genes co-expressed with the factor in samples of this tissue

Co-expressed genes (300):
ZNF207, CSPG4P10, LIG3, CNTROB, CDK10, PIGL, CCDC57, CENPT, UBTF, AC138969.4, MUM1, ANKFY1, PILRB, MKS1, NUP85, SH3GL1P1, STAG3L5P, SMG1, USP43, PGS1, CLUHP3, RBFA, WASH5P, MBD1, RTTN,
TOP3A, WSCD1, MYO15B, SNRNP70, ILF3, THOC1, SRSF1, SRSF2, KIAA0753, CDAN1, EXOC7, EME2, FANCA, MTHFSD, ACIN1, SETD6, QTGAL, ABCD4, GIGYF1, POLG2, METTL16, NPIPA1, EXOSC10, ZNF532, CCNL2,
RANBP10, HAUS5, HEXD, SPG7, PRELID3A, PKD1P6, SMG1P4, SMAD4, PLD4, EPN2, NFATC2IP, CSPG4P11, LAS1L, CDK9, INTS3, ZNF692, RRP7BP, ASXL1, DPH7, VARS2, GAPDHP37, CDK5RAP3, METTL17, SF3B3, PTPRF,
LUC7L, RGL4, METTL22, ACTR5, KIF22, UTP6, GOLGA2P7, LHX1, RPAIN, RELCH, NXF1, TBC1D16, DHX33, MTCL2, JMJD7-PLA2G4B, RBL2, RP11-152F13.13, TBC1D3B, ERCC3, ODF2, SFSWAP, RP11-927P21.7, OGT, NAT9, SRRM2,
NOL4, TTC31, EDC4, TP53BP1, KLHDC4, AFG3L1P, DDX39B, LIG1, SMAD2, RPL4, PFAS, MPP3, TBC1D3P5, LLGL1, LRRC37A4P, CDK3, CTC1, WDR90, STRIP1, CMTR1, RYKP1, TCF4, RHBDL3, PLCG1, ZNF740,
KHNYN, PABPN1, HIP1, DNASE1, TTLL3, STX16-NPEPL1, PTPRS, NSUN5P1, ACBD6, MBTD1, POLE, KANSL1, CYP2D6, E2F1, TEPSIN, EEF1G, CRAMP1, RP11-315D16.2, OSGEP, RP11-82O19.2, RFWD3, RPGRIP1L, AC090286.2, TEN1-CDK3, NINL,
TRA2B, DCTN5, SOCS6, SAFB, RBM5, NPIPB5, EP400, NAA40, MCM3AP, CELF1, FANCG, MAU2, RPS29P22, JRK, TCF12, EML4, IST1, NCBP3, SMG1P3, ZNF397, ZNF133, KAT2A, ZNF266, DHX38, POLG,
RCC2, SRSF6, ENOSF1, KMT5C, ZNF767P, ZNF587B, PLCXD1, SMCHD1, RGL2, DDX11, CENPV, TSPOAP1, SRSF5, HEATR6, HDAC1, ME3, ZNF778, SYTL4, RP11-1212A22.1, PIMREG, TRIM67, MTMR4, ADCY7, CCDC78, TOP3B,
NOL11, ANAPC5, LRP5L, SMG1P2, BRD9, RBM39, LTK, CBX2, SGSM2, TRRAP, ADCY6, LUC7L3, HDHD5, NNAT, PBX4, TMX3, NLE1, USP22, NONO, CDK12, DDX17, AC004381.6, CCNL1, GINS2, FUS,
AHSA2P, TSEN54, CEP95, KDM2A, KMT2D, WDR27, SPIRE2, RP11-242D8.3, ATAD5, SNRPGP4, ARK2C, FOXO3B, HERC2, WDR73, QSOX2, FAM156A, RPS3, ATG16L2, DYNC1LI2, RBM25, RAF1, SMG1P1, PIK3C3, ACACA, SH3GL1P2,
FNBP4, CLK2, ZNF558, SETD5, LRRC37B, CHD2, ZNF29P, DRC4, WDR59, MFSD1P1, GOLGA8B, GSE1, CICP14, ZNF286A, KATNIP, LOC102724594, DDX52, POLR3E, EZH2, ARHGEF19, GDPD3, B4GALNT4, PIAS2, TAF1C, RASA4,
PDPR, NEURL4, TRA2A, VPS13C, AURKB, ZNF235, SSH2, QTRT1, GRIK2, BLTP2, E2F4, NF1, BRCA1, MALT1, MYO19, MCM7, MIDN, NUP88, AP000347.2, ELP2, GOLGA8A, EEF1A1, ZNF559-ZNF177, GOLGA2P10, NOP56

Transcription factor: ZNF276 (zinc finger protein 276)
